Gene list: single strand break repair
Species: Homo sapiens
Database: Harmonizome dataset GO Biological Process Annotations 2023
Description: The repair of single strand breaks in DNA. Repair of such breaks is mediated by the same enzyme systems as are used in base excision repair. (Gene Ontology, GO_0000012)
Link: http://amigo.geneontology.org/amigo/term/GO_0000012
Set type: biological process
Association: gene-biological process associations from curated gene annotations
Measurement: association by literature curation

Genes (8):
APLF, APTX, ERCC6, ERCC8, LIG4, SIRT1, TDP1, TNP1
